Organism: Homo sapiens
Source: Harmonizome dataset Pathway Commons Protein-Protein Interactions
Set type: interacting protein
Association: protein-protein associations from low-throughput or high-throughput protein-protein interaction data
Measurement: association by data aggregation

Genes (21):
- CCNT1 (cyclin T1)
- AFF1 (ALF transcription elongation factor 1)
- MDM2 (MDM2 proto-oncogene)
- EED (embryonic ectoderm development)
- CDK9 (cyclin dependent kinase 9)
- SUMO2 (small ubiquitin like modifier 2)
- CEP126 (centrosomal protein 126)
- DNM1 (dynamin 1)
- AFF2 (ALF transcription elongation factor 2)
- AP1G1 (adaptor related protein complex 1 subunit gamma 1)
- MEPCE (methylphosphate capping enzyme)
- AFF4 (ALF transcription elongation factor 4)
- WT1 (WT1 transcription factor)
- NAP1L4 (nucleosome assembly protein 1 like 4)
- NUCLEOLIN (nucleolin multifunctional protein)
- NPM1 (nucleophosmin 1)
- AHCYL1 (adenosylhomocysteinase like 1)
- BARD1 (BRCA1 associated RING domain 1)
- IRF2BPL (interferon regulatory factor 2 binding protein like)
- LARP7 (La ribonucleoprotein 7, transcriptional regulator)
- UBC (ubiquitin C)

Gene list: NPM3
nucleophosmin/nucleoplasmin 3. The protein encoded by this gene is related to the nuclear chaperone phosphoproteins, nucleoplasmin and nucleophosmin. This protein is strongly expressed in diverse cell types where it localizes primarily to the nucleus. Based on its similarity to nucleoplasmin and nucleophosmin, this protein likely functions as a molecular chaperone in the cell nucleus. [provided by RefSeq, Oct 2008] (NCBI Entrez Gene Database, 10360)
Link: http://www.ncbi.nlm.nih.gov/gene/10360
